# AL amyloidosis

Organism: Homo sapiens
Source: Enrichr library Rare Diseases AutoRIF Gene Lists
Set type: genes associated with a disease
Resource: https://amp.pharm.mssm.edu/geneshot/

Genes (110):
CDKN2A, CAST, CD38, APP, GCA, SCT, CISH, CCND1, TNN, GAL, F2, MAL, SLAMF7, LGALS3, RHO, PTS, NODAL, ACE, APOA2, SRI, PTMS, PRKN, SP2, CD4, NOTO,
FAS, TIMP1, TGFB1, CD19, BCR, MICA, C3, SAA1, HGF, NGF, MYD88, C2, RIDA, STAR, CRP, VEGFA, TTR, AFM, TYR, TAT, CTSK, VWF, POLE, MARCO, CD68,
EFS, CD79A, MEFV, CDR1, LDLR, TLE5, EMB, IL6, CLU, IAPP, CCL2, APOA1, IDE, HDC, MSC, NRAS, PTH, MAG, SAA2, B2M, GSS, CD27, SDC1, TNF, REN,
LECT2, BRAF, MPO, EGFR, HP, GAN, CA1, POMC, ARNT, FAP, CSK, BAD, CD52, KY, TP53, TRPM2, GLS, TTPA, KIN, CDR2, TGFBI, SERPING1, MOS, MAK, KIT,
PCNA, CAD, CD5, MPZ, BABAM2, SCD, APOE, HMOX1, CD34, KRAS
